NCI-H1581
Homo sapiens, Harmonizome dataset Klijn et al., Nat. Biotechnol., 2015 Cell Line Gene CNV Profiles

disease: large cell adenocarcinoma; non-small cell lung cancer (Cell Line Ontology, CLO_0008003)

Set type: cell line
Association: gene-cell line associations by copy number variation of gene across cell lines
Measurement: copy number variation by microarray

High copy number (117):
NUP155 LSP1P3 WDR70 FLJ32255 LOC648987 LOC730974 NXPH2 YY1P2 GDNF LOC729915 SELENOP CCDC152 SPOPL FGF10 SUB1 FGFR1 DDHD2 RNF5P1 BAG4 LINC03042 HCN1 NSUN3 LETM2 MRPS30 PLPP5
LOC100506674 LSM1 PROS1 STX19 ARL13B DHFR2 NSD3 EPHA7 MANEA LOC153684 LOC100132356 ANXA2R MTMR12 LOC100506639 ZFR MIR579 ZBTB35 NIM1K MIR4279 NNT GOLPH3 NNT-AS1 LOC340113 GHR TARS1
PAIP1 C5orf34 TMEM267 HMGCS1 CCL28 PDZD2 NDUFS6 PURPL MRPL36 D21S2088E LPCAT1 CDH10 APOOP5 CDH6 MIR99A MIRLET7C CDH9 IRX4 HEMK2 MIR4759 SDHAP3 LINC00161 MIR4277 LOC728613 ADAMTS5
LTN1 USP16 CCT8 ADAMTS1 CHODL RWDD2B MIR125B2 TMPRSS15 MIR3184 MIR423 MAP3K7CL CYYR1 STXBP6 CXADR MIR99AHG CORO6 MIR548X BTG3 ESRP1 EFCAB5 LINC00314 BTNL2 TAOK1 SSH2 LOC100288748
HCG23 TP53I13 PRP4K GIT1 ABHD15 ANKRD13B MIR4523 ZNF311 LIFR OR14J1 TSBP1 DPY19L4 OR12D3 OR5V1 MIR3650 LIFR-AS1 OR2J2

Low copy number (1405):
RAB9BP1, LOC100506271, MIR924, GDF5-AS1, GDF5, APOBEC3B, EIF6, SACK1C, MMP24, UQCC1, ZNF865, FIZ1, ZNF524, PSD2, ZNF579, MIR924HG, CFAP77, ZNF784, NRG2, TMEM150B, DNAAF3, TNNI3, KMT5C, COX6B2, GARIN5B,
LRFN1, DOC2A, HIRIP3, TNNT1, SNX29, SYT5, GOLGA2, KCNC3, INO80E, MIR601, TMEM219, TAOK2, TLCD3B, FIMP1, MIR199B, MIR3154, IFNL1, MUC16, ALDOA, LOC100505585, NEK6, SSC5D, DNM1, PPP4C, GMFG,
PAF1, SWI5, SAMD4B, MED29, CRB2, MIR4530, ZFP36, PHKG2, CFAP119, BRSK1, FLJ32790, BARHL1, SPRED3, GGN, IFNL2, PSMD8, NTNG2, SRCAP, LOC100862671, LOC730183, SNORA30, RNF40, TMEM238, TMEM190, IL11,
KCTD13, PLEKHG2, LOC647086, FBRS, ZNF629, RPS16, CATSPERG, ATN1, ENO2, SNORD62B, SNORD62A, PRR14, LHX2, POMT1, RYR1, HSPBP1, PPP6R1, KCNK6, SUPT5H, ASPHD1, NAPSB, SEZ6L2, MVP, CDIPTOSP, CDIPT,
PAGR1, CDK5RAP2, TIMM50, NPIPB11, DAND5, PCDH1, PRRC2B, MED27, SIGLEC14, SMG1P1, NPIPB5, ATP4A, NFIX, TMEM147, LOC100506469, GAPDHS, SBSN, SNX29P2, OTOAP1, LOC403323, PTGER4P2-CDK2AP2P2, LOC100132249, LOC100506532, SLC8A2, CCDC106,
ZNF581, ZNF580, CTF1, FBXL19-AS1, MIR762, U2AF2, STX1B, FBXL19, ORAI3, BCL7C, MIR4519, STX4, SETD1A, HSD3B7, BCL2L12, KIF22, MAZ, PRRT2, ZG16, MIR5088, VAV2, PRMT1, C16orf54, TSLIG3C, LOC606724,
SMG1P2, SLX1B, LOC388242, BOLA2, SULT1A4, SLX1B-SULT1A4, PTPRH, ZNF843, COX6A2, LOC100288778, FAM138D, RNU7-1, ITGAD, ZNF764, ZNF785, ZNF688, ZNF689, RPL28, LOC100129034, LOC100506928, ITGAL, DDX31, LOC100505588, KCNIP1, RRN3P2,
ZNF747, MIR4518, KRTDAP, DMKN, YIF1B, MEIS3, ITGAX, RASGRP4, PSG8, ZNF768, DENND1A, METTL22, NR1H2, AQP7P1, IRF3, PSMB7, NAPSA, RABAC1, RRN3P3, IER5L, TMEM86B, FAM27B, ANKRD20A1, FAM27E3, SLC27A4,
COQ4, TRUB2, UBE2S, SLC7A5P1, NAT14, ZNF628, FGF1, GADD45GIP1, ARMC5, PPP1R12C, FAT2, NFKBIB, WHRN, PTGS1, ITGAM, AMBP, TEKT5, SPRY4, CCER2, SARS2, MIR219A2, MIR219B, URM1, FIBCD1, DAB2IP,
ANXA6, ABAT, SIRT2, SCAF1, TGFB1I1, RRAS, DUOX2, DUOXA2, MRPS12, DLL3, TBC1D10B, CD2BP2, ZNF48, SEPTIN1, MYL11, SBK2, QPRT, ADM5, MIR4531, NECTIN2, LOC100132352, SPN, CNTFR, LOC286297, NDUFA8,
DCTN3, RPP25L, CNTFR-AS1, ARID3C, LOC100132004, IFNL3, LRRC23, MYPOP, SIGMAR1, PRR12, EPN1, PVR, TBX6, YPEL3, SBK3, IRF2BP1, SLC5A2, GDPD3, MAPK3, CIZ1, PPARGC1B, FXYD5, GALT, IL11RA, FXYD7,
PYCARD-AS1, PYCARD, FUS, TRIM72, PYDC1, SMG1P5, SLX1A-SULT1A3, SLX1A, LOC613037, LOC613038, SULT1A3, BOLA2B, MYADM, FXYD3, CPT1C, FXYD1, LGI4, RUSF1, DUOXA1, CORO1A, LOC390937, COL5A1, GRIK5, ATP1A3, SEPHS2,
RSPH6A, ARAP3, RAPGEF1, DCTPP1, ZNF771, LOC730098, CCL27, C12orf57, PPP1R37, DMWD, DMPK, MORN5, SELENOV, MIR602, NANOS2, PTPA, SH2B1, SIGLEC11, GEMIN7, IQSEC3, CXXC5, KCNMB1, CCL19, EPS8L1, PRSS36,
BCKDK, HNRNPL, MAP4K1, ZNF574, SHISA7, ISOC2, TSKS, KIF12, PRSS8, KAT8, MIR4751, CD19, RINL, ATXN2L, ATF5, TOMM40, NFATC2IP, MIR4517, LOC100289092, ATP2A1, RABEP2, LCN2, BBLN, LAMC3, OLFM1,
PRKCG, IGSF23, PIH1D1, SYMPK, SPNS1, LAT, FFAR2, PTGES2-DT, PTGES2, SLC25A25-AS1, TUFM, MIR4721, SLC17A7, ALDH16A1, BCAM, FBL, CDHR2, APOE, GPRIN1, DYRK1B, MIR4749, PTOV1-AS1, MED25, PTOV1, SH3PXD2B,
KNOP1, PSG3, NUP62, FOXA3, PNKP, MIR4323, LOC100505622, POU2F2, SNCB, MIR4281, EIF4E1B, RPS14, PTH2, C19orf33, ECH1, ARSI, HAUS5, TMEM114, LGALS4, ARHGAP17, RBM42, EHMT1, GFY, RCN3, FCGRT,
RPS11, SNORD35B, NOSIP, PRRG2, GPX3, MIR150, TNIP1, LOC651337, CACNG7, PRKCB, RPL13A, SNORD35A, SNORD32A, SNORD34, SNORD33, CEACAM19, PAK4, AP2A1, WDR62, U2AF1L4, PSENEN, LIN37, HSPB6, POLD1, TTLL11,
ZBTB32, KMT2B, IGFLR1, THAP8, ALKBH6, TENM2, PCDHGB1, PCDHGA3, CLIP3, SPIB, PCDHGA4, HK3, GSG1L, DBN1, SNRPD2, LOC388553, FBXO46, QPCTL, PCDHGA2, PCDHGB2, CEACAM22P, RGS14, PRR7, PRR7-AS1, PDLIM7,
CAMK2A, PFN3, F12, GRK6, SLC34A1, LOC100132272, GSK3A, PCDHGA1, ABLIM3, DEDD2, ZNF526, PCDHGA5, SIX5, SH3RF2, GALNT10, LOC554206, SHANK1, C19orf81, SLC5A11, LHX6, SIGLEC16, TMEM186, PCDHGB3, FUZ, FCHSD1,
ARHGAP26, MIR642B, MIR642A, GIPR, HBEGF, FAM74A4, SPATA31A7, LOC100506103, ZNF668, DELE1, SLC4A9, LOC729080, AFAP1L1, FGF7P6, LOC100126582, FAM27D1, ADAM19, ZNF646, UNC5A, FAM27C, FAM27E4, FAM27E2, POLR2I, ETV2, TCOF1,
ERF, HPN-AS1, CD74, PCDHGA6, LMAN2, ERGIC1, LMX1B, PALM2AKAP2, OVOL3, HSPA9, PROSER3, ETF1, VKORC1, SNORD63, ZNF618, DDX41, UCK1, UPK1A, UPK1A-AS1, ARHGEF1, DOK3, PCDHGA7, PRSS53, LOC100506114, FAM193B,
NPIPB9, SLC25A25, AKNA, FLT3LG, TBCB, SYCN, NCCRP1, PITX1, SNORD88C, CEACAM16, COX6B1, SYT17, COQ8B, DOLPP1, VPS35L, ABCC1, BAHD1, TBC1D17, AKT1S1, IL4I1, MIR4750, AHSP, EIF3C, APOC1, RELL2,
CRAT, PCDHGB4, SRRM2, IQCK, NCS1, LINC01366, NEURL1B, SYT3, EGR1, PTPN6, MEGF8, SYNPO, CNFN, LIPE, PCDHGA8, SPOCK1, XPO6, GPR139, CHST14, CD177, LOC100128482, MIR5003, SPINT2, LOC574538, CYSTM1,
SHKBP1, EMC10, GARIN5A, HCFC1R1, LOC100128770, BICDL2, THOC6, FCN1, CELP, ZNF296, MYBPC2, NUMBL, COL27A1, GGTA1P, FBXO17, SAP30L, REEP2, LOC100507419, HARS2, SAP30L-AS1, RGS3, CLDN6, CLDN9, SLC6A12, TNFRSF12A,
NLRP5, DND1, MIR3655, HARS1, WDR55, NDUFA2, TMCO6, IK, MIR147A, ZMAT2, IVD, KNSTRN, ZSCAN10, VTRNA1-1, RALGPS1, ACTMAP, SNRPA, MIA, CD14, PFDN1, MIA-RAB4B, RAB4B-EGLN2, RAB4B, SPARC, KATNIP,
NIBAN2, EGLN2, MIR1294, MIR4478, IL27, APOBR, GTF3C5, C19orf48P, PRSS41, PRSS21, ZG16B, IGIP, ARHGEF37, ELOB, MALINC1, PURA, PCDHGB5, JOSD2, KCNA7, C16orf82, ANGPTL2, GRAMD1A, PRSS33, LOC100133077, IZUMO1,
ARHGAP33, PRODH2, TSPAN17, CLN3, PCDHGA9, NIPAL4, TVP23A, PCDH12, SLIT3, CLASRP, PPP1R14A, EIF3CL, NPIPB6, HAND1, CSF1R, FAM187B, UMOD, LENG1, LIPC, CNOT3, SMIM23, PRPF31, SERTAD1, SERTAD3, STK10,
EMP2, PRX, XRCC1, MYH11, RASIP1, MAMSTR, NDE1, HPN, LOC401557, SCN1B, LOC728554, TMC4, NOMO3, LOC100128340, BLVRB, LOC399491, PKD1P1, MIR3179-2, MIR3180-2, DPM2, PIP5KL1, MIR455, PCDHGB6, MMP25, VWA3A,
FCGBP, MIR218-2, NSG2, FUT2, RALGDS, KDM3B, ABCC6, SYNE4, B4GALT7, ITPKC, PDILT, COQ7, FGF18, NUBP1, NTF4, MIR378A, C1RL-AS1, C1RL, C1R, MXD3, COL23A1, HMGXB3, CYP2B6, ERCC2, CHMP2A,
RDH13, CLEC11A, TMED9, ASPDH, MIR330, EML2-AS1, SIPA1L3, GLRA1, TMEM277P, GTF3C1, NUP188, SPTBN4, ABL1, SH3GLB2, RBP5, MIGA2, MIR143, MIR145, CARMN, NDST1, PRELID1, RAB24, TRIM28, LOC202181, LOC283887,
LOC100133106, MIR378E, SNX30, MIR146A, MIR3142, PHGR1, FAM153A, APOC1P1, SLC36A1, LINC02900, KLC3, PCYOX1L, IL17B, GRPEL2, SLC6A7, SNRNP70, TMC7, CDX1, ACSM2A, HDAC3, EML2, IL32, LRFN3, PCDHGA10, QRFP,
PPP1R13L, CLSTN3, ACSM5, FAM163B, STRN4, INSYN2B, PAFAH1B3, PRR19, GABRP, SDHAF1, OBP2B, CIC, TMEM145, USP31, CYTH2, LMTK3, GNG8, MIR320E, ZNF787, C1S, PRG1, TSC1, CEL, KLKP1, PRKD2,
PCDHGB7, KLK2, DACT3, DACT3-AS1, LGALS16, LOC100129935, PAEP, LINC01187, GPRC5B, DPF1, CACNA1B, EPB41L4B, OBP2A, CXCL17, ARHGAP26-AS1, RNF44, GBGT1, ZC3H4, DOCK2, EEF2K, EID2B, LSR, CDR2, TMEM160, NPAS1,
POLR3E, LINC01502, PMM2, FKRP, CCDC9B, ACTL7B, ADRB2, MIR548AW, CGNL1, KLK1, APOC4-APOC2, APOC4, APOC2, PLAUR, CADM4, HCST, TYROBP, MIR585, CAMSAP1, SLC36A2, SLC6A13, SPACA9, CAPNS1, EEIG1, ZNF428,
SRRM5, ZNF576, CATSPER3, ARHGAP35, SGF29, NUPR1, CGB7, LGALS13, SULT1A2, IRGQ, PINLYP, SLC36A3, GM2A, PCDHGA11, COX7A1, USF2, UBAC1, GP2, CEACAM20, CCDC69, ACTL7A, NPHS1, WDR5, ZNF792, UBE2M,
HAMP, CD22, NFKBID, APLP1, KIRREL2, LCMT1, SLC1A5, KLK3, C5orf58, MAG, LCMT1-AS2, MIR5196, ATP10B, INAFM2, PLD3, HIPK4, PDGFRB, ST6GALNAC4, TSEN34, CKM, RPS9, CCDC97, DISP2, CLC, NPIPB8,
CYP2B7P, HS3ST2, CLEC19A, BMERB1, TFPT, RPL7A, SURF1, SURF2, SNORD36A, SNORD36C, SNORD36B, SNORD24, MIR1299, MED22, SNN, ZNF444, PLPP7, TGFB1, SRA1, CLEC16A, IL4R, FLJ21408, RNU6ATAC, GALP, TNP2,
SOCS1, CAPN12, SRRM2-AS1, ITPRIPL2, SBK1, KASH5, LGALS17A, ZSCAN5B, NOVA2, TMEM8B, FAM221B, ERCC1, POLR1G, HS3ST4, HINT2, EIF4EBP3, SURF4, VTRNA1-2, LYL1, KDM8, LITAF, AK8, LOC285627, AIF1L, ALAD,
GFRA3, NSMCE1, C19orf47, LGALS14, ST6GALNAC6, SCGB1B2P, SCGB2B2, APBB3, CDC25C, FAM53C, SLC35A4, C9orf43, CTB-174D11.1, DIAPH1, GPR4, ODAD1, PCDHGA12, CARHSP1, TSPAN9, TNRC6A, SMG9, MBOAT7, RAD23A, PCDHGC3, MIR548W,
MARF1, MIR484, LCN1, EIF3K, ZNF79, CBLC, SCNN1B, POLE3, ACTN4, FOXI1, PEG3, BCL3, RPL12, SNORA65, OR2V2, EID2, NTMT1, C9orf50, LOC400499, SPAG8, NR5A1, PCDHGC4, LOC340074, NDUFA3, NEUROG1,
CXCL14, PCDHGC5, LOC100505658, MIR3179-1, MIR3180-1, NPIPA1, MIR3670-1, MIR3670-2, NOMO1, POU4F3, HRH2, PHB2, B9D2, LOC100268168, FAM78A, SNAR-E, WWC1, VTRNA1-3, GNB3, P3H3, ASB6, TTF1, LOC100288162, MIR3180-4, ACSM1,
LCP2, SOHLH1, GFI1B, SCARNA12, MIR3689D2, MIR3689D1, MIR3689C, MIR3689B, MIR3689A, MIR3689F, MIR3689E, FAM153CP, PROP1, MIR2861, MIR3960, RRN3, GPR162, USP7, MIR200C, MIR141, SNAR-F, CDK9, NAIF1, CDCA3, USP5,
AP2S1, IL3, KCNN4, RPL26L1, GRIA1, HNRNPUL1, LOC100128059, DUSP1, IRGC, LOC100128682, LTBP4, SIL1, PGM5P2, LOC100505564, LOC100507387, EMP3, LRSAM1, SH2D3C, FAM153B, KPTN, DEXI, ZNF71, THOC3, BCKDHA, AXL,
GP6, ACSM2B, MZB1, DNAJC18, SLC23A1, PROB1, ECSCR, STING1, SPATA24, PAIP2, SURF6, PLAC8L1, MIR1972-2, MIR1972-1, NTAN1, ADAMTSL2, OR2V1, SH3TC2, IL21R-AS1, WDR88, STXBP1, KLK4, ZBTB43, VRK3, MIR874,
HDHD3, ASS1, KLHL3, BRD3, WDR87, DPH7, FOSB, FPGS, ZMYND19, PRM3, BTNL9, LARP1, SLC46A2, NPR2, LEUTX, PPL, RTBDN, ABCC6P2, NPIPA2, NPIPA3, LOC100652777, MIR378H, FAXDC2, IL21R, ABO,
EXOSC5, TMEM91, FCN2, LOC255187, MIR584, CCL21, ERCC4, PDXDC1, CACNG8, RTN2, MYOZ3, ADGRL1, PCDHGB8P, CIITA, SNHG4, SCGB2B3P, CYP2G1P, ZIM2, ZNF575, XYLT1, ZNF213, ZNF205-AS1, ZNF205, ZNF213-AS1, LCN9,
CACNG3, STKLD1, CLPTM1, CACNA1C, MIR3911, CYP2A6, CDC23, GRIN2D, NLRP13, LOC440896, SYCE2, PEG3-AS1, SLC2A8, SULT1A1, PPP2R2B, CALR, FARSA, MYH14, MARK4, GCDH, MIR5695, ADGRD2, GDE1, KLK5, LOC100293044,
ERN2, DDX11-AS1, CCDC61, SNORA74A, LGALS7B, DDX11, SPATA31F1, CGB8, TIFAB, DCANP1, PLA2G10, CPLX2, LILRB3, MRPL41, NAPA-AS1, CGB5, MATR3, DNAH3, CFAP157, LOC100631378, LINC01503, DUOX1, LINC02913, BSPRY, ACSL6,
LOC100130548, PNPLA7, PTRH1, BRD3OS, EMG1, KCNJ14, MIR5589, ZNF599, MIR4638, TRIM41, KIF4B, TRIM7, LIN7B, LOC100507546, LINC02907, LGALS7, FAF2, SYNGR4, RACK1, KDELR1, PTGIR, CALM3, ZBTB45, JADE2, TTC16,
PTGES, RDH8, GABBR2, KIF20A, LOC390956, COG7, GLDN, CSF2, SCNN1G, CERCAM, FLJ46836, AQP8, FFAR1, LRRC4B, ZKSCAN2, PTPN3, LOC100652911, LINC00904, ZNG1F, FOXD4L6, RELB, SEC14L5, CGB1, CGB2, SNAR-G1,
SNAR-G2, CGB3, LHB, RUVBL2, GRIN2A, DBH, ZNF30, ORM2, PRRX2, ORM1, PTCH1, SLC25A48, LRRC8A, GRWD1, KLK14, CLDND2, PHYHD1, DOLK, RNASEH2A, C19orf84, NKG7, LIM2, LOC100128077, TAF7, SLC25A2,
TOR2A, USP20, TMEM143, PRSS30P, LINC00963, GYS1, VPS18, LOC284395, LOC100507373, ARRDC1, CTU1, PLCB2, IGLON5, LPCAT3, GGA2, LOC100507346, GREP1, AK1, KLF1, PRSS22, SEMA4D, NLRP2, LOC644554, ENG, CCNJL,
DNAJB1, CASP16P, VSIG10L, CHST8, FAM157B, RMI2, LYPD5, ANKRD20A4P, SIGLEC9, NAPA, PRM2, UNC13A, ARRDC1-AS1, CORO2A, CD79A, ZNF181, ADRA1B, UBN1, MAP1A, TUBBP5, UBFD1, PRM1, MIR548H2, EARS2, GLT6D1,
OR2Y1, TGFBI, SARDH, MIR769, LOC400685, COL15A1, MIR3927, NLRP4, NR6A1, PRDX2, MIMT1, BFAR, FSTL4, PKMYT1, DPYSL3, PAQR4, JUNB, ZNF302, ZBTB34, TMC5, MAST1, PRKACA, ASF1B, CYP2S1, LOC643201,
KLK6, LOC100506374, PIERCE1, ZNF875, SAMD1, LYRM1, MRPS2, FABP6, MIR5684, DLL4, TOR1B, PPP1R26, LRRTM2, PDE6A, B3GNT8, BEST2, GPI, HAUS8, GARRE1, PSG10P, UBE2D2, C5orf46, DBH-AS1, TMEM268, KREMEN2,
PDCD2L, PPM1N, ATP6V1G1, C16orf89, UIMC1, CEMP1, MIR3178, ZSCAN5DP, LOC100505835, MIR3141, GPR107, PDPK1, GARNL3, FAM219A, RXRA, RHOV, KIR2DL3, SHISA9, RPS19, TSPAN11, GTF3C4, SUGP2, CDC42EP5, LOC100289650, CHP2,
VAMP1, GRXCR2, BOD1, PPP1R26-AS1, DMRTC2
